# PMC7136968-EMMM-12-e11466-s004.xlsx-GeneSets-Tumor Down - Liver Cancer Stroma - GSE45001

Organism: Homo sapiens
Source: Enrichr library Rummagene signatures
Set type: gene sets mined from supplementary tables of open-access papers
Resource: https://rummagene.com/

Labelled down (393):
AHSG HPR MBL2 BAAT SORD ITIH3 ADH1C CRHBP F9 NEU4 STEAP4 ALDH6A1 BHMT2 HAAO SLC2A2 MAOA BCHE NR1I2 OIT3 GC LRCOL1 AGTR1 GBP4 G6PC1 ANGPTL3
C6 SLC22A7 F11 CYP4A22 LEPR SLC25A18 DDC AQP9 HPX RANBP3L SCN7A ABAT TDO2 HSD17B6 FBP1 LBP ACSM5 MPPED1 CYP2C19 ACOT12 FMO3 MT1X CDHR5 HJV ARG1
SLC27A2 MLIP LDHD CLEC4G FTCD AZGP1 MLXIPL CPN1 CYP2D6 ASS1 UPB1 XDH VTN SCGN CCL19 EPHX2 AQP7P3 HAMP FETUB USH2A SLC47A1 ITIH2 NR0B2 SMLR1 APOA4
SAA1 SLC25A47 IGFBP1 CYP2A7 ALDH8A1 PON3 UGT2B4 SLC28A1 COLEC10 HOGA1 GATM PRAP1 CYP3A43 ANGPTL8 KNG1 CYP2A13 CTH DAO RORC CREB3L3 CYP2B6 AADAC SRD5A2 OGDHL NPW
ACSM2A ASGR1 CCL21 ASGR2 AMBP AKR1C1 SLC17A1 PCK1 AFM CYP4A11 ADH4 CYP2E1 AGXT SLC38A4 UGT1A9 AKR7L PROC CFH MASP1 HAO2 AKR1C3 NTRK3 ETNPPL ITIH1 DEFA5
LGSN PI16 RBP4 CYP4F11 SCARA5 ABCC2 PTGDS EPB41L4B ZG16 SLC13A5 CYP2A6 CXCL12 AKR1C2 RERGL CYP2J2 RGN C8G APOM TTC36 HRG APOC2 GHR ALDH1L1 CYP2C9 SMOC1
HAL CD5L CYP2C18 UGT2B28 RDH16 ALB PAH SLCO1B1 SLC22A9 GNMT AKR7A3 AKR1D1 AOX1 GSTA5 RIDA ASPG ADAMTS13 GAS2 GSTA3 PGA4 CYP8B1 SARDH TPPP2 F13B CDO1
SLC6A13 FGB MAT1A SLC47A2 ACMSD ADH1A GSTA1 FOSB PKLR DMGDH OGN PRODH2 SLC17A4 FYB2 CNTFR FABP1 FGA SERPINA5 SAA2 TTR AKR1C4 CFHR1 SRL CLEC3B SLC6A1
PGA3 NR1I3 AQP7 GREM2 TM4SF5 APOA1 MYRIP RTP3 CFHR2 TNXB CLEC1B HSD17B13 AGXT2 GBP7 BBOX1 GLS2 TENM1 C8B PLA2G12B SHBG AKR7A2 CYP7A1 CYP4F3 CUX2 ITLN1
SLC7A2 OTC FCN1 DEPDC7 FGG CES1P1 TAT CPS1 CP SLC22A1 SLC38A3 APOH ADH1B C9 PGLYRP2 C8A CYP4F2 HP ANG ABCG5 C7 GPT2 F2 ABCB11 ACADSB
MASP2 KMO AFP TF HGD CYP2D7 DIO1 APOA2 BMPER SLC1A2 IGFALS SLCO1B7 SERPINC1 SLCO1B3 UGT2B10 ITLN2 HBB HLF ACSM2B LRRC7 GPLD1 A1CF FAM151A TLCD4 APOA5
C5 MT2A ORM2 HAO1 F12 SPP2 ALDH4A1 SLC17A2 BDH1 CPN2 TNXA HSD17B2 LECT2 SSTR1 HGFAC STAB2 CYP3A5 ANXA10 C4BPA APOC3 PAQR9 GFRA1 APOF CLRN3 ITIH4
UGT1A6 AGMAT REEP6 RAB26 CYP27A1 CCBE1 GLDC CYB5A GLYAT SERPINA6 GPAM GPT PGA5 SAA4 APOC4 SULT2A1 SLC27A5 UROC1 TTPA NAT8B APOB NUGGC ABCC6 PFKFB1 BEX1
CYP1A2 DCXR FGL1 SLC22A10 SLC22A25 SELENBP1 UGT2B7 BEX2 CYP4F12 ABCA8 GSTA2 CYP39A1 ABCG8 HBD PROZ NAT8 APOC1 UGT1A7 FAM107A HBA2 FXYD1 UGT2B15 MTTP CES1 LIPC
PLG PLIN4 FMO5 IDO2 PLIN5 UGT2B11 F7 EPHX1 DPT AMDHD1 SERPINA7 SERPINA10 GLYCTK KHK EHHADH AQP7B HBA1 A1BG GYS2 KLB GPX3 LEAP2 HSD11B1 HABP2 UGT1A10
ORM1 ALDOB SLC51A MFAP4 SELENOP UGT1A8 FCN2 AGMO CPB2 SLC39A5 ABCB4 PDK4 PON1 AR GCGR UGT2B17 SHMT1 CYP26A1

Study: PMC7136968, GSE45001
